Lung_Dracheva07_24genes
Homo sapiens, GeneSigDB

Table 3 Differential expression of 24 genes based on the ABI microfluidic card

Tissue: Lung
Study organism: Human
Platform: affy_HG-U95Av2
Source paper: PMID 17161497, Table31

Genes (21):
- SERPINB5 (serpin family B member 5)
- TTK (TTK protein kinase)
- MAOB (monoamine oxidase B)
- VEGFD (vascular endothelial growth factor D)
- HCK (HCK proto-oncogene, Src family tyrosine kinase)
- CCNB1 (cyclin B1)
- DLC1 (DLC1 Rho GTPase activating protein)
- TEK (TEK receptor tyrosine kinase)
- RASGRF1 (Ras protein specific guanine nucleotide releasing factor 1)
- RAMP2 (receptor activity modifying protein 2)
- CCNE1 (cyclin E1)
- PTPRB (protein tyrosine phosphatase receptor type B)
- TCF21 (transcription factor 21)
- CDH5 (cadherin 5)
- VWF (von Willebrand factor)
- LDB2 (LIM domain binding 2)
- NME1 (NME/NM23 nucleoside diphosphate kinase 1)
- GDF10 (growth differentiation factor 10)
- PAK1 (p21 (RAC1) activated kinase 1)
- TFAP2A (transcription factor AP-2 alpha)
- ANOS1 (anosmin 1)
